Disease: Ocular Headache
Species: Homo sapiens
Database: DisGeNET, curated associations
UMLS: C0028838
Class: Sign or Symptom

Associated genes (5):
- CSF3 (colony stimulating factor 3): score 0.30; CTD; 1 papers
- GNRH1 (gonadotropin releasing hormone 1): score 0.30; CTD; 1 papers
- IFNA2 (interferon alpha 2): score 0.30; CTD; 1 papers
- IL6 (interleukin 6): score 0.30; CTD; 1 papers
- OXT (oxytocin/neurophysin I prepropeptide): score 0.30; CTD; 1 papers
